Organism: Homo sapiens
Source: DisGeNET, curated associations
Class: Disease or Syndrome

Associated genes (8):
- LHCGR (luteinizing hormone/choriogonadotropin receptor): score 0.40; ORPHANET; 0 papers
- GNAS (GNAS complex locus): score 0.30; CTD; 2 papers
- GNRH1 (gonadotropin releasing hormone 1): score 0.30; CTD; 1 papers
- IGF1 (insulin like growth factor 1): score 0.30; CTD; 1 papers
- LHB (luteinizing hormone subunit beta): score 0.30; CTD; 1 papers
- PTGS2 (prostaglandin-endoperoxide synthase 2): score 0.30; CTD; 1 papers
- MKRN3 (makorin ring finger protein 3): score 0.30; CTD; 1 papers
- KISS1R (KISS1 receptor): score 0.30; CTD; 0 papers

Disease: Testotoxicosis
UMLS: C1504412
